LAPTM4B
Homo sapiens, miEAA, NPInter mature

microRNAs (70):
- hsa-miR-562
- hsa-miR-4288
- hsa-miR-548n
- hsa-miR-527
- hsa-miR-512-3p
- hsa-miR-623
- hsa-miR-518e-3p
- hsa-miR-188-3p
- hsa-miR-495-3p
- hsa-miR-93-3p
- hsa-miR-194-5p
- hsa-miR-4255
- hsa-miR-381-3p
- hsa-miR-520a-3p
- hsa-miR-520d-3p
- hsa-miR-628-3p
- hsa-miR-3200-3p
- hsa-miR-518c-3p
- hsa-miR-16-1-3p
- hsa-miR-502-3p
- hsa-miR-137-3p
- hsa-miR-300
- hsa-miR-605-5p
- hsa-miR-632
- hsa-miR-518b
- hsa-miR-27b-3p
- hsa-miR-146a-3p
- hsa-miR-582-3p
- hsa-miR-545-3p
- hsa-miR-890
- hsa-miR-4328
- hsa-miR-98-5p
- hsa-miR-3143
- hsa-miR-106a-3p
- hsa-miR-1915-3p
- hsa-miR-26a-1-3p
- hsa-miR-196b-3p
- hsa-miR-548c-3p
- hsa-miR-330-3p
- hsa-miR-548t-5p
- hsa-miR-559
- hsa-miR-513a-3p
- hsa-miR-298
- hsa-miR-410-3p
- hsa-miR-374b-3p
- hsa-miR-1179
- hsa-miR-4330
- hsa-miR-1265
- hsa-miR-18a-3p
- hsa-miR-17-3p
- hsa-miR-139-3p
- hsa-miR-4327
- hsa-miR-3065-3p
- hsa-miR-589-3p
- hsa-miR-196a-3p
- hsa-miR-548m
- hsa-miR-302c-3p
- hsa-miR-654-3p
- hsa-miR-128-3p
- hsa-miR-590-3p
- hsa-miR-33a-3p
- hsa-miR-4310
- hsa-miR-222-3p
- hsa-miR-4282
- hsa-miR-4305
- hsa-miR-205-3p
- hsa-miR-653-5p
- hsa-miR-518d-3p
- hsa-miR-518a-3p
- hsa-miR-518f-3p
